Organism: Homo sapiens
Source: Enrichr library Orphanet Augmented 2021
Set type: genes associated with a disease
Resource: http://www.orphadata.org/

Genes (101):
- ABCF2 (ATP binding cassette subfamily F member 2)
- ACTL6A (actin like 6A)
- AIMP2 (aminoacyl tRNA synthetase complex interacting multifunctional protein 2)
- ATIC (5-aminoimidazole-4-carboxamide ribonucleotide formyltransferase/IMP cyclohydrolase)
- BRIX1 (biogenesis of ribosomes BRX1)
- BYSL (bystin like)
- C1QBP (complement C1q binding protein)
- CCDC86 (coiled-coil domain containing 86)
- CCT2 (chaperonin containing TCP1 subunit 2)
- CCT3 (chaperonin containing TCP1 subunit 3)
- CCT5 (chaperonin containing TCP1 subunit 5)
- CCT6A (chaperonin containing TCP1 subunit 6A)
- CCT7 (chaperonin containing TCP1 subunit 7)
- CCT8 (chaperonin containing TCP1 subunit 8)
- CENPN (centromere protein N)
- CIAPIN1 (cytokine induced apoptosis inhibitor 1)
- CSE1L (chromosome segregation 1 like)
- CSTF2 (cleavage stimulation factor subunit 2)
- CTPS1 (CTP synthase 1)
- DDX47 (DEAD-box helicase 47)
- DKC1 (dyskerin pseudouridine synthase 1)
- DPH2 (diphthamide biosynthesis 2)
- EBNA1BP2 (EBNA1 binding protein 2)
- EFTUD2 (elongation factor Tu GTP binding domain containing 2)
- EIF2S1 (eukaryotic translation initiation factor 2 subunit alpha)
- EIF3I (eukaryotic translation initiation factor 3 subunit I)
- EIF5A (eukaryotic translation initiation factor 5A)
- ERAL1 (Era like 12S mitochondrial rRNA chaperone 1)
- FARSB (phenylalanyl-tRNA synthetase subunit beta)
- FEN1 (flap structure-specific endonuclease 1)
- GAR1 (GAR1 ribonucleoprotein)
- GARS1 (glycyl-tRNA synthetase 1)
- GART (phosphoribosylglycinamide formyltransferase, phosphoribosylglycinamide synthetase, phosphoribosylaminoimidazole synthetase)
- GLRX3 (glutaredoxin 3)
- GPATCH4 (G-patch domain containing 4 (gene/pseudogene))
- GTPBP4 (GTP binding protein 4)
- HPRT1 (hypoxanthine phosphoribosyltransferase 1)
- HSP90AB1 (heat shock protein 90 alpha family class B member 1)
- ILF2 (interleukin enhancer binding factor 2)
- KARS1 (lysyl-tRNA synthetase 1)
- KPNA2 (karyopherin subunit alpha 2)
- MED27 (mediator complex subunit 27)
- METTL1 (methyltransferase 1, tRNA methylguanosine)
- MIS18A (MIS18 kinetochore protein A)
- MRPL3 (mitochondrial ribosomal protein L3)
- MRPL37 (mitochondrial ribosomal protein L37)
- MRTO4 (MRT4 homolog, ribosome maturation factor)
- NAT10 (N-acetyltransferase 10)
- NIFK (nucleolar protein interacting with the FHA domain of MKI67)
- NIP7 (nucleolar pre-rRNA processing protein NIP7)
- NME1 (NME/NM23 nucleoside diphosphate kinase 1)
- NOB1 (NIN1 (RPN12) binding protein 1 homolog)
- NOLC1 (nucleolar and coiled-body phosphoprotein 1)
- NOP16 (NOP16 nucleolar protein)
- NOP2 (NOP2 nucleolar protein)
- NOP56 (NOP56 ribonucleoprotein)
- NPM1 (nucleophosmin 1)
- NUP188 (nucleoporin 188)
- OGFOD1 (2-oxoglutarate and iron dependent oxygenase domain containing 1)
- PA2G4 (proliferation-associated 2G4)
- PAICS (phosphoribosylaminoimidazole carboxylase and phosphoribosylaminoimidazolesuccinocarboxamide synthase)
- PAK1IP1 (PAK1 interacting protein 1)
- PDCD2L (programmed cell death 2 like)
- PIGW (phosphatidylinositol glycan anchor biosynthesis class W)
- PITPNB (phosphatidylinositol transfer protein beta)
- PNO1 (partner of NOB1 homolog)
- POLR1C (RNA polymerase I and III subunit C)
- PPIA (peptidylprolyl isomerase A)
- PPM1G (protein phosphatase, Mg2+/Mn2+ dependent 1G)
- PRMT5 (protein arginine methyltransferase 5)
- PRPF4 (pre-mRNA splicing tri-snRNP complex factor PRPF4)
- PSMB2 (proteasome 20S subunit beta 2)
- PSMC5 (proteasome 26S subunit, ATPase 5)
- PSMD11 (proteasome 26S subunit, non-ATPase 11)
- PSME3 (proteasome activator subunit 3)
- PSMG1 (proteasome assembly chaperone 1)
- RAN (RAN, member RAS oncogene family)
- RCC1 (regulator of chromosome condensation 1)
- RPF2 (ribosome production factor 2 homolog)
- RPP40 (ribonuclease P/MRP subunit p40)
- RSL1D1 (ribosomal L1 domain containing 1)
- SAAL1 (serum amyloid A like 1)
- SAE1 (SUMO1 activating enzyme subunit 1)
- SF3A3 (splicing factor 3a subunit 3)
- SNRPA1 (small nuclear ribonucleoprotein polypeptide A')
- SRP68 (signal recognition particle 68)
- STIP1 (stress induced phosphoprotein 1)
- STRAP (serine/threonine kinase receptor associated protein)
- TIMM23 (translocase of inner mitochondrial membrane 23)
- TIMM8A (translocase of inner mitochondrial membrane 8A)
- TIPIN (TIMELESS interacting protein)
- TSR1 (TSR1 ribosome maturation factor)
- TUBG1 (tubulin gamma 1)
- TWNK (twinkle mtDNA helicase)
- USP39 (ubiquitin specific peptidase 39)
- UTP14A (UTP14A small subunit processome component)
- UTP4 (UTP4 small subunit processome component)
- XPO5 (exportin 5)
- XRCC6 (X-ray repair cross complementing 6)
- YARS1 (tyrosyl-tRNA synthetase 1)
- ZC3HC1 (zinc finger C3HC-type containing 1)

Gene set: Hereditary North American Indian childhood cirrhosis ORPHA:168583
